Leukoencephalopathy with calcifications and cysts
Homo sapiens, Orphanet rare diseases and associated genes

A rare genetic cerebral small vessel disease characterized by leukoencephalopathy and cerebral calcification and cysts due to diffuse cerebral microangiopathy resulting in microcystic and macrocystic parenchymal degeneration. The condition can present at any age from early childhood to late adulthood and manifests as a progressive cerebral degeneration. Symptoms are variable, but restricted to the central nervous systems, and include, among others, slowing of cognitive performance, seizures, and movement disorder with a combination of pyramidal, extrapyramidal, and cerebellar features.

Identifier: ORPHA:542310
Parent terms: is a Genetic cerebral small vessel disease

Associated genes (1):
- SNORD118 (small nucleolar RNA, C/D box 118): disease-causing germline mutation(s), PMID:28177126 PMID:27571260
